# chorismate biosynthetic process

Organism: Pseudomonas aeruginosa PAO1
Source: Gene Ontology annotations
Aspect: biological process
Evidence codes: IBA biological aspect of ancestor; IEA electronic annotation

The chemical reactions and pathways resulting in the formation of the unsymmetrical ether derived from phosphoenolpyruvate and 5-phosphoshikimic acid formed as an intermediate in the biosynthesis of aromatic amino acids and many other compounds.

Genes annotated directly (3):
- PA0244 (shikimate 5-dehydrogenase): involved in, IBA; IEA
- aroC (chorismate synthase): involved in, IBA; IEA
- aroE (shikimate dehydrogenase): involved in, IBA; IEA

Genes annotated directly: involved in, IEA (6):
- PA2943 (phospho-2-dehydro-3-deoxyheptonate aldolase)
- aroB (3-dehydroquinate synthase)
- aroQ1 (3-dehydroquinate dehydratase)
- aroK (shikimate kinase)
- PA1750 (phospho-2-dehydro-3-deoxyheptonate aldolase)
- aroQ2 (3-dehydroquinate dehydratase)

Identifier: GO:0009423
Synonyms: chorismate anabolism; chorismate biosynthesis; chorismate formation; chorismate synthesis; shikimate pathway
Parent terms: is a dicarboxylic acid biosynthetic process; is a chorismate metabolic process
